Hydrocortisone
Homo sapiens, Harmonizome dataset CTD Gene-Chemical Interactions

Link: http://ctdbase.org/detail.go?type=chem&acc=D006854
Set type: chemical
Association: gene-chemical associations by manual literature curation
Measurement: association by literature curation

Genes (76):
ABCB1 ABCC3 AGT AKT1 AR CASP3 CCL2 CCL3 CCL4 CD40 CD80 CD86 COL1A1 CRH CSF2 CXCL8 CYP11B1 CYP1A1 CYP1B1 CYP2E1 CYP3A4 EGF EPO ESR1 FAS
GH1 GSTA1 HGF HSD11B1 HSD11B2 HSD3B1 ICAM1 IFNB1 IFNG IGF2 IL1A IL1B IL2RA IL4 IL5 IL6 INS KLK1 KLK3 LPL LY75 MMP9 NFE2L2 NOS2 NPPA
NPY NQO1 NR3C1 NR3C2 OXT PAEP PCNA POMC PRL PTGS2 RBBP7 RELA REN SERPINB1 SERPINC1 SLC22A2 SLC23A2 SLC5A5 TAT TBX19 TGFB1 TNF TREH UCN2 VCAM1
VEGFA
